# STAT1

Organism: Homo sapiens
Source: Harmonizome dataset JASPAR Predicted Transcription Factor Targets
Set type: transcription factor
Association: target gene-transcription factor associations predicted using known transcription factor binding site motifs
Measurement: association by computational motif search

signal transducer and activator of transcription 1, 91kDa. The protein encoded by this gene is a member of the STAT protein family. In response to cytokines and growth factors, STAT family members are phosphorylated by the receptor associated kinases, and then form homo- or heterodimers that translocate to the cell nucleus where they act as transcription activators. This protein can be activated by various ligands including interferon-alpha, interferon-gamma, EGF, PDGF and IL6. This protein mediates the expression of a variety of genes, which is thought to be important for cell viability in response to different cell stimuli and pathogens. Two alternatively spliced transcript variants encoding distinct isoforms have been described. [provided by RefSeq, Jul 2008] (NCBI Entrez Gene Database, 6772)

Genes (1660):
FAM50B, RNPS1, CDH26, GCM2, BCL6, SPMIP6, ST3GAL3, PSMG3, NTAQ1, PPP4R3A, ACTMAP, UBE2A, C3orf18, DIPK1B, MEN1, FN1, SP1, ANTXR2, MPP3, FLT1, ELOC, FUT9, AP4E1, EPPIN-WFDC6, PDE1B,
HACL1, ZNF841, MTRNR2L10, UBE2E1, PROM1, IFITM5, BUD13, STAT1, OXLD1, CT62, SAP30BP, ACTR3C, EPHA3, GBP1, ABCB7, GPR157, IFRD1, GLYCTK, ZNF518A, CEP76, VEPH1, EIF2B2, EZR, NAALADL2, TTC16,
PEX10, HECTD3, SHISA3, SEC24C, MAGEA8, MYOZ3, BICRA, DELE1, UNKL, PTPN20, CNTN5, DEFB107B, ZFAT, ADORA1, CEP72, ENO1, MIR3687-1, TMEM54, CAAP1, RUBCN, ZNF596, HGC6.3, GATA6, GON7, NYNRIN,
POLE2, ANKH, DUSP9, RAP1B, MFAP1, TBC1D32, KIR2DS4, CD244, OSBPL11, RXRG, ME1, TIRAP, RPL10L, TAT, DYNLL2, FCGR1A, GP5, PCK2, PSMG4, DBNDD2, CGB3, DNTTIP2, ZNF438, ANKMY2, CREB1,
SHOX, ZNF506, ST6GALNAC3, SP110, GRB2, BDNF, DHX34, HPS3, ELP2, SHISAL2A, ATP6V1D, TMLHE, ACAT2, SLC25A26, CFAP20, CLCA1, CSRP1, FCGR1BP, KIR3DL1, ABCG1, NFKBIZ, PPP1R15B, PDE7B, RIC1, ANKEF1,
SH3BP2, NCAPH2, NBR1, UBE2V2, RTRAF, ZNF813, TNPO3, FERRY3, SVBP, MFGE8, PAXIP1, PPDPF, TSSK3, SPZ1, SLC15A3, RDH12, CC2D1B, GLO1, CWC15, FAM161B, VPS52, FOXR2, CDAN1, SLC35E2B, ADAMTS6,
RHOD, MPDZ, ZNF155, TRAPPC2, ATXN1L, GAMT, MIMS2, IVL, CCDC171, KRAS, PMP22, PPIC, CLCN4, C17orf100, MUC7, ROCK2, KIZ, PLXND1, MYO5B, FMNL2, COBL, RPP25, PDE4B, UBE4A, UTP4,
TNF, MIR3120, LAP3, CSTPP1, APOBEC3G, NAB2, GGT1, NFKBIL1, SPDYA, CACNB4, CFAP70, NLGN4Y, PPM1H, WDR76, AKT2, PAPOLB, RFLNB, C1orf94, CD80, ZNF521, TTC23, CENPQ, CRY1, UBXN6, TRIM38,
PCBD1, TMEM229A, MAP9, YTHDC2, AKR1C1, LRTOMT, PRDM6, MRPL39, PDLIM4, DDB2, RTL8A, ASPRV1, TMEM161A, RBMS3, SMARCD3, LINC02909, WDR17, TRMT9B, THAP5, NFYB, UCP3, STK11IP, TUT4, VPS16, SYNPO,
SLC12A2, TFF1, SIK2, HSBP1L1, MAP3K13, NKAIN2, CSRP3, FOXI1, CACNG8, EYA1, DNAJC24, PDLIM2, PTGFR, ARHGEF10L, S100A5, DLG2, GSK3A, C1R, BCR, IQCC, AGRP, AFAP1L2, ZBED3, SARDH, COX5B,
ZSCAN31, PPAN-P2RY11, AGTR1, CCNB1IP1, ACP5, MMP3, COX8C, TBC1D4, SEC22A, CLXN, MYB, RSBN1, CRIPAK, RTL8C, UBP1, MLH3, EFCAB13, PHKA1, PNRC1, COL3A1, ZDHHC17, SYTL2, VMP1, VARS1, CLEC4C,
HMGB1, RIPK2, BRD2, ZFX, SLC9A5, DTHD1, FUT6, SDHA, DOT1L, ZNF423, IL38, TCF19, EPPIN, PHLDB3, TCP11, CD2BP2, TBP, TDP1, CAPNS2, HMOX1, SLC23A1, PRR11, EIF4E3, PCNP, UACA,
ANGPTL4, H2BC18, CARD14, ALB, MGAT1, FLYWCH2, ALDH6A1, SH2D4A, FHOD1, CYP21A2, SMPD1, LOC401242, SDHAF1, BANP, TPD52L1, CTCF, PBX1, SH3RF1, VRTN, C1GALT1, EIF3E, JPT1, LSM2, IFT70A, RUSC2,
C1orf74, RFX1, MARS1, MELTF, TIMELESS, APOLD1, ZNF233, EXOC3L2, PQBP1, MRGPRX3, CDK1, FAM3D, USP46, IGIP, SLC27A2, VPS37B, KCNE1, WNT16, MYO1E, SAMD9, ARHGAP9, USP12, MPP4, PGLYRP3, HOXC4,
A1BG, RALGAPA1, TCF12, PRKAG1, TSEN34, ABT1, BTG4, BPIFA2, KIR2DS3, NDP, ZNF468, LYPD5, NMB, HNRNPC, SLITRK1, KHDC4, TMEM156, SAMD13, SMAD7, MCM2, TCN2, USB1, PDK4, MAPK7, DSP,
SIN3A, CXCR4, KLHL42, PRNP, RBBP7, ZNF765, CACNA2D2, CD40LG, AMN1, MAGEL2, IL25, RPS15A, TRIOBP, ERO1B, ENOX1, PRELID3A, KLHDC10, SLC25A3, NPTX2, ELAVL4, TOR1AIP2, ARFGEF1, PPP4R4, MGAT5B, HSD11B1L,
ABCG8, GSDMC, ZNF253, RPS19, PIGU, EME1, LRCH3, CD5L, NFE2L1, STARD8, SLC4A7, SLC12A8, CGB5, TPT1, RBFOX1, P2RX3, HEMK1, EXTL2, STMN1, AFMID, SPART, MINPP1, ZNF219, KRTAP4-12, ZNF319,
MND1, MICOS13, GDF15, FH, SLC39A12, PDK2, H3C15, ZG16B, RAB43, SP140L, KCTD12, CHST14, RPP38, KRIT1, CHD3, ZNHIT1, CHEK2, IQUB, RNASEH2A, MGST1, ANO10, ROPN1B, ALG11, CYP24A1, MAGEA9,
DGKZ, AURKAIP1, CXCL2, PTPMT1, UBALD1, SLC16A3, TMEM59, RPL39, RAB9A, EIPR1, TMUB1, CFAP47, INTS14, UPP2, GK2, PIWIL4, EVI2A, COA4, GOLGA7, PRKX, GOLGA8A, SNX6, GGA1, CLDN12, PRRG2,
IFI27, CLIC3, TINAGL1, FAM13A, SLC17A5, LARS1, GLIPR1, CCNG2, PDZRN4, C4BPA, PRIM2, NLK, TXN2, FAM151B, PAPSS2, HDX, TMC1, RTN4, ICA1L, TMEM131, GPATCH2L, PSIP1, HSFX2, C9orf72, KRTAP10-8,
ABHD18, ZBTB8A, LTAP1, DPYSL4, STOM, SCN8A, DSCAML1, EFCAB6, NDUFS5, HAX1, PPP2R1B, TCF4, NUDT16L1, THNSL2, GIGYF2, SPATA31A6, ZNF326, DOP1A, HDIP1, BACE1, PRKAB1, RSAD2, C6orf58, ELOA2, SLCO1A2,
UBE2D2, STK39, SLPI, ZNF611, UNC13B, GDE1, AMY2B, FGF12, COL6A3, SLC48A1, VAT1L, LRG1, CRIP2, CELF1, SEC11C, PHF23, CHST15, SPATA4, GPR82, RAB20, HOXA7, KRT27, NUDCD3, SREK1IP1, BCAR1,
DNAJC1, PPME1, RAD21, KIR2DS1, SSX2IP, OR4A5, TOMM40L, CPSF3, KCNE5, LIN7A, ZBED8L, VGLL3, TBC1D5, HDDC3, SLC5A11, KNG1, TOR2A, AZI2, ODAM, ZNF557, ANO7, TRMT10C, GABPB1, HOXA2, GEMIN6,
DDX39B, SV2C, CEP19, SOX2, MAP2K4, MUC15, LGALS13, CTSZ, HSPD1, SMC4, TEX30, CARD16, VPS50, GLDC, TRAIP, OTUD7A, ABHD11, TIMM8A, TIAL1, TRPA1, PTPRR, SELENOP, ADCK5, GPR160, RUMY2,
CLTCL1, NCMAP, GLCCI1, UFD1, BTBD19, WARS1, TALDO1, REEP6, ZNF473, ZBTB20, DRC3, EVC2, GALM, ASF1A, GRIP1, GAS7, PDCL3, HMBS, SUMF2, ARRDC1, MRPL50, WDR43, CCR8, PSMA5, NBPF14,
HLA-DRB3, SLC34A3, CRABP2, CAPN1, DUSP7, ALG3, HERC5, SIGLEC9, PKM, NLRC4, SLC31A1, CCN4, CALHM6, ACOX1, ATP10B, CARNMT1, CCDC27, NEU1, EFCAB3, GET4, PRRC2A, TLK1, GFUS, KIR3DS1, MRPS18A,
SLC26A7, FDX1, ADGRF3, TIMM23, RTCB, PCDH8, MILR1, PLB1, WASHC2A, SLC25A25, EPB41L5, ADGRG1, PDHA1, SHH, THEM6, RAB11FIP5, COL9A3, SLC30A6, MSMP, RBFA, KMO, PRDX1, ESYT3, PIGY, EPCAM,
TATDN3, ATP1A1, HGH1, PPP2R5C, IL18, NNMT, DLAT, PDXP, GAN, SRRM3, GPR34, CELA2B, ALOX5AP, OAT, ZNF274, IL18BP, GOLT1B, NEBL, EPHA10, TANK, PASD1, LRRC74A, ALKBH1, TMTC1, CD86,
TRIM54, LRRC28, DSE, C5orf58, SNTG1, RND1, ABHD17B, ACAD11, USP47, COIL, CCDC159, RBFOX2, PCBP1, ATP2B1, ZFTA, MTMR2, MED19, UGCG, PTP4A2, MKLN1, SLC37A4, ZBTB5, OR2L13, MTRNR2L9, GRIA1,
ABHD17A, KRT17, B4GALNT4, TRIM40, ATF7IP2, PDZK1, PWWP2A, CNGA3, NOS3, KIF9, MYL1, MYNN, RPL34, ERMARD, GRIA3, RNF39, CMIP, FAM47B, TPM3, H2BC17, ASPA, FHL1, HDAC7, H3C14, HPSE2,
TMEM217, ZSWIM2, CLDN22, TRIM71, TSPAN33, SURF6, SUGP2, RPS19BP1, LHCGR, UQCRC1, ZKSCAN8, SPMIP5, EBPL, ISG15, TMEM72, RSF1, NUTM2A, ZNF384, MEPCE, KIR2DL5A, EPS8L3, SYTL1, KATNAL1, PKMYT1, DEXI,
DYNC1I2, NOG, SMARCA4, MNT, ARHGEF3, ARHGAP27, LRIG2, ADPRH, FRZB, PLSCR3, CYP4V2, SORCS1, TJP1, TPD52L3, BCKDHA, RSU1, MYH4, ZNF618, RPA2, HYLS1, WWP2, STAG3L4, ZC2HC1B, LAMB4, MOCOS,
CFAP44, GASK1B, LRRC59, HDLBP, FAXDC2, IGSF3, TLNRD1, RPL32, MLPH, FCGRT, DNAJC11, YBEY, UBR4, RAD54L, CALCOCO2, CEP170B, PTPDC1, LOC286238, ZNF343, ARFIP1, MMAB, IL32, EPHB6, NOPCHAP1, C2,
GAA, LRRC17, SKA1, TMEM176A, IQSEC2, SMAD3, NEDD4, CLDN14, RB1, FZD7, CD36, SNX5, ARSL, MIER1, AIRIM, CBX5, TNFSF4, HSD17B8, KANK2, SENP6, SYS1, FAM124A, CRYGC, CPS1, ARMC10,
USO1, PRAME, KIR2DS2, COL18A1, SSR1, ATXN2L, NAIF1, MEIS2, SOWAHC, C18ORF21, PMPCA, FAM47E, TTLL7, ANLN, SRCIN1, IL6ST, CTNND1, MTAP, MASTL, KERA, APOL6, SCAND3, MORC3, COL16A1, KCNH6,
RAD51, BTBD1, STAG3L1, CCDC88A, CACHD1, ZNF695, FBXO11, SYTL5, YEATS4, HCG26, PROCR, MRPS9, OTULIN, HAUS7, ASNS, IPO9, GRM1, PCGF2, ARHGAP31, SNRNP40, SLC6A17, PDC, SOCS5, HDAC1, GALC,
ZNF484, GP1BB, CNOT6, MRPL47, LMBR1, PCSK4, SLC25A5, FAM32A, HS2ST1, PPIE, ABHD12, CMAS, VWF, PIKFYVE, SNAP23, HOXD9, BLVRA, DDRGK1, SLC17A6, DUX4L7, PRDM9, PASK, RSPH9, BRCC3, NFE2,
G0S2, DTNB, TNNI2, DYDC1, C10orf53, CASC3, KRTAP5-9, PTPRB, AK2, FOXN3, OPN4, TUBA3C, ZNF419, NUTM2D, CLOCK, FOXA2, AMBRA1, GSDMB, MRPL44, USP39, GHRL, EOLA2, NAV1, SYNGR4, TMEM127,
CSH1, GSN, PPP1R13L, ALPK1, ACVR1C, CCDC6, TSC1, CLEC10A, NR4A3, FBXO48, ISL2, FGFR2, ANTKMT, FXYD4, PLEC, ALG8, HCP5, CHAF1B, PLCG1, PRDM12, SUB1, FHL2, SH3GL1, CLEC11A, NPM2,
DTX2, CCM2L, CENPH, GATD3, PRG2, SAMD5, RAPGEF4, DDX3Y, WIPI1, UHMK1, MIR3648-1, KCTD5, CDH12, GC, BPHL, AP3B2, ZNF486, FLOT1, MYO1C, PRDM1, DMD, ZNF658, SLCO1C1, GARIN3, OPA1,
FLRT3, CASK, RIN2, BEND4, GTPBP6, IFT88, COPS5, HSPA1B, MAP3K3, VAX1, MALSU1, ICAM4, ERAL1, CA13, PABPN1, PHC3, TIPE1, RNFT1, TRIM61, CAPRIN1, TMEM184C, GGN, IGSF6, SLC22A10, PGAM5,
PI4KA, LINC02875, SLC9A4, TMOD3, WWC2, IRF2BP1, MYH9, SCN3A, ODAD4, TSPYL4, MAGEA4, PDE8A, CTSH, IL17B, AAMDC, LIN52, CREBZF, CMTM1, STAU2, NMNAT3, ZNF610, GPR18, MTDH, KIR2DL2, SAXO4,
UBXN11, CHPF2, C1orf216, KLRC4, CSKMT, NOP53, MDFIC, MED7, MRPL1, IFT70B, LRRTM2, CKM, EIF5B, RAVER2, ETHE1, BTF3L4, RANBP1, ING4, NANOS1, NT5C3A, NUTM2G, CTSB, POT1, TEAD2, AHNAK2,
COX15, CBL, CWC27, IRF2BPL, ZNF90, POLR1E, DUXA, DBP, PIGX, MXD3, ALG14, ZNF302, LCOR, PSMG2, FYTTD1, ZRANB1, SIPA1, TEFM, CYYR1, PALM2AKAP2, ETV1, TSLIG3A, FARP1, NT5DC3, COL1A2,
EPGN, LPL, SPRY3, FLJ22184, ABRAXAS1, SMG6, LYPD1, MRAP2, AIF1, ACP2, SLC71A2, PDZD9, PRDM15, CHMP2A, TCF7L2, SLC35F1, C3, SBK1, RMND5A, COPS3, SDF2, APOBEC4, DHRS11, RBIS, PRR27,
ZFP57, RTN4IP1, TOMM20, TMIGD2, GLRA2, PLD4, MT1H, RWDD1, LRRC37B, WRAP73, DAPL1, MORF4L2, CABIN1, TPK1, ADAM2, PNPLA5, RAP2A, DHRS4, TPM4, SPRYD3, ARID3B, WNT2, TAF13, HES4, DRP2,
RRP1, BORA, MIER3, DHODH, TWF2, LRRC4C, ZBTB40, ESF1, KIT, CAPZB, HMGA1, CRYAB, CTSV, GRAMD4, ARHGAP40, AKT1S1, ZNF775, MATN2, TGIF2, KIR3DL2, CDH22, TIPIN, TEX19, LRRC40, TRAPPC1,
HSPA8, SPRED3, GABRA1, DYNC1LI1, SORBS3, UPK3A, SPAG11A, TMEM233, RUMY1, NRP1, TCTN1, EIF5A2, RPL35A, SLC25A30, UFM1, NEIL2, ZNF250, CITED4, NDUFV1, IFT22, MNMIP1, BBIP1, GCLM, MRPS22, ZFYVE27,
AMOT, AMPD3, ENOPH1, CYP7A1, OXNAD1, NOSIP, FANCM, SMARCA2, POGZ, STK32B, ADAD2, YY1, NIT1, MPND, LAMTOR3, PPP1R7, TAF2, PRRG3, EDA, CBLL1, PPP6R2, CTBP2, ITPRIPL2, BSG, DCAF4L1,
DYNLRB2, PHYHD1, MEGF10, ASCL1, CCDC50, TRIM26, DHX32, KLF12, SIX6, SPPL3, ZNF507, DUSP2, LEF1, GPD2, STARD9, MSRB2, STC1, PDE4DIP, SPTSSA, KPNA4, TGM1, SLC66A1LP, RXYLT1, MS4A12, EXOC2,
PPP1R18, SLC38A3, DROSHA, TAOK2, HBG2, TRIM16, RPIA, MAP1S, CHI3L2, KCNIP4, IGSF5, ZNF311, TPMT, GPHRB, WDR37, DDX53, KREMEN2, CMC1, ACTN2, EIF2S1, TST, KIR3DL3, SLC35C1, WDR38, SLC20A2,
CEP120, POLR1H, TOP1MT, TAFA2, HAPLN2, SLC35E2A, ADAMTS5, OAZ3, ZNF317, THRA, BMP4, BTBD3, KCNJ10, POC5, ADGRB3, DEFB107A, SDC3, VEGFD, C6, VIL1, MUC20, BDH1, GHRH, ADGRF1, EGF,
MYH15, ATG12, ERCC6, CNGA1, BTN2A1, SLC13A3, SET, SMIM14, TRIB1, YME1L1, HEPHL1, IFT20, MYL12B, NBEAL1, LINC00685, PKP1, ZNF546, CCT6A, WDR62, SPATA31A5, FCRL6, GPR161, PAEP, AK9, SLC26A5,
EPHA7, PARP11, CTSO, TMED9, POU6F2, CGB8, HORMAD2, UBL7, THPO, CDC40, COL6A5, RANGAP1, BHLHA15, H1-1, PPM1D, OXGR1, SIGLEC7, VPS37C, MYMK, FAM47C, CELSR2, BANF2, MAP6, ZNF148, YAP1,
PCDH15, ZNF761, SHMT1, KIR2DL1, SPNS1, MAP3K20, FANCL, UQCRH, RALY, DNPEP, NBPF15, CTSW, STARD3, LANCL2, ZCRB1, PRND, KRT86, TMEM231, RNF19A, NMUR2, EMC4, SLC28A3, CCDC83, CSNK1G3, FSD1,
M1AP, OGFOD3, SYNJ1, KIFC3, VMA12, YIPF6, TRAFD1, CELA2A, ADH4, RCBTB1, ITGA2B, RFPL1, MARS2, CCP110, ANGPTL1, PCYT1A, VPS9D1, DRD3, GAS2L1, REXO1L2P, NMS, RETREG2, SLIRP-OT1, BTN3A3, PHACTR4,
FAM110A, TBL1Y, DYRK1A, RECQL5, BMF, DCLRE1C, FBXO8, TSGA10IP, LYSMD3, CPSF1, MOV10L1, CLVS1, KIR2DL3, GNRH2, DECR1, SUV39H2, CPSF6, FOXJ1, AAK1, ORC4, MYO1G, REXO1L1P, TTPA, FAM133A, TXNL4B,
SAXO6, CLEC16A, HSPB2, UTS2, PFDN6, CCDC150, ST18, NPEPL1, MITF, OXR1, CDCA8, HAND2, FKBP5, POLL, ABI1, APBB3, MPV17, TIGD4, ATG101, CCL2, VMO1, PPAN, TMEM91, CRB1, CD22,
MAMLD1, ZBTB14, RICTOR, H2AC1, SCRN2, SALL1, SLC5A12, TEX10, DNAJC19, PTGIS, NAP1L3, NPY1R, TDRD1, ZNF181, UBE3B, DEFB119, TNXB, H4C16, CALML5, GALP, NAV2, TSNARE1, EHMT2, SLC17A3, DAD1,
LIMK2, FUT8, GOLGA8B, SERTAD3, TJP2, LMO1, NCKAP1, HSFX1, CES5A, BTN3A1, DMAC1, POP4, LRRTM4, OR2C3, BRD4, CCDC68, DRAM1, ZNF281, TEX14, B3GNT5, SHCBP1, KDELR3, STXBP5L, ACTR3, HS3ST1,
TES, AMFR, CDC20B, CALU, SPSB2, CEBPA, CGB7, KAT2B, GNL1, RUMY4, CHAT, CTAGE4, SP100, JMJD1C, POU2F1, JAKMIP1, UCK2, PLSCR4, RASA1, PARP4, FDPS, IFT57, DMRT2, LRP1, CD72,
ISLR2, C14orf93, NECAP2, SEC14L3, PXT1, SLC34A1, RNF180, ARL2BP, EI24, HEPACAM2, MLLT10, ZNF850, RSRC2, MAP3K7, KDM5D, NPNT, BPGM, HLA-E, DBF4, RFC1, SPATA31E1, ZNF177, VAV2, PDP1, EPHX1,
GMPPA, AIFM1, CD53, COG1, FBXW11, CALCA, HNRNPH2, TYW1B, PALS1, TCOF1, ATP6V1G2-DDX39B, NOSTRIN, AKT3, DBT, PAX8, ARL6IP5, N4BP2L1, NSFL1C, PCDHA12, BRCA1, NCALD, TMEM63A, SPTLC3, CDC45, GSPT1,
ELOA3BP, AMELY, CACNA1A, OR51D1, FRMD4B, ENTREP3, STEAP3, GRM7, NKX2-1, FGF11, GNRHR, CSTF2, SPATC1L, CCN3, RPL5, TESK1, ITGBL1, EIF4E1B, UBE2Z, KIR2DS5, GNAI1, GML, KPNA2, N4BP2L2, PANK2,
KANSL1, SOX5, FBXW10, PPP2R5A, CENPL, SLC30A7, CROT, ECM2, LTBR, ARL6IP1, ALDH2, LGALS3BP, TSEN15, U2AF1, PPP1R35, MFF, SLC17A1, OXCT1, RGL4, DNAAF11, PTOV1, RAD51B, CENPC, LCK, PABIR2,
SLC1A5, VCAN, PDK1, KBTBD8, CLTB, CD274, TSPYL6, GLRA3, WDR82, GALK1, DCTPP1, ZNF808, FYRD1, TCAF2, ALDOA, TMEM9B, GRHPR, FBXO7, CLCN2, WNT5B, C14orf39, NFATC3, ACIN1, MRPL13, TSPAN6,
RASSF7, CD59, CPAP, ZNF354B, NOL11, ZNF280B, GARRE1, MTREX, TMEM176B, GNPDA1

Link: http://www.ncbi.nlm.nih.gov/gene/6772
